Organism: Escherichia coli K-12
Source: Gene Ontology annotations
Aspect: biological process
Evidence codes: IMP mutant phenotype

Genes annotated directly (1):
- uacT: acts upstream of or within, IMP PMID:22437829

GO term: urate transport
The directed movement of urate into, out of or within a cell, or between cells, by means of some agent such as a transporter or pore.
Identifier: GO:0015747
Synonyms: urate transmembrane transport; uric acid transport
Parent terms: is a nitrogen compound transport
